Organism: Rattus norvegicus
Source: Rat Genome Database, Mammalian Phenotype annotations

Genes whose perturbation gives this phenotype (1):
- Mkx (mohawk homeobox): PMID:27370800

Phenotype: decreased tendon stiffness
reduced ability of tendon to maintain tensile strength and load
Identifier: MP:0003098
Synonyms: reduced tendon stiffness; tendon weakness
Parent terms: is a abnormal tendon stiffness
